Gene set: sensory peripheral neuropathy
Species: Homo sapiens
Database: Harmonizome dataset GWASdb SNP-Disease Associations
Description: A peripheral neuropathy that involves damage to nerves of the peripheral nervous system. (Human Disease Ontology, DOID_2491)
Link: http://jjwanglab.org/gwasdb/gwasdb2/gwasdb2/go_trait/DOID:2491
Set type: disease
Association: gene-disease associations by manual GWAS curation
Measurement: genetic association by data aggregation from genome-wide association and other genetic association studies

Genes (17):
EPHA5, XKR4, PITPNA, FGD4, LIMK2, TRIO, CACNB2, GLIS3, PALLD, PTPRT, SGCG, SPIDR, ERBB4, SLCO1B1, MISP, PRKN, EPHA6
